Organism: Danio rerio
Source: Alliance of Genome Resources disease annotations
Evidence codes: IEA electronic annotation

Associated genes (1):
- cd4-1 (CD4-1 molecule): implicated via orthology, IEA based on CD4 (Hsa)

Disease: immunodeficiency 79
A T cell deficiency characterized by childhood onset of recurrent and recalcitrant skin warts due to uncontrolled viral infection with human papillomavirus and absence of the CD4 antigen on T cells, monocytes, and dendritic cells that has material basis in homozygous or compound heterozygous mutation in CD4 on chromosome 12p13.
Identifier: DOID:0112277
Synonyms: IMD79
Parent terms: is a autosomal recessive disease; is a T cell deficiency
